GO term: proline transport
Species: Arabidopsis thaliana
Database: Gene Ontology annotations
Description: The directed movement of proline, pyrrolidine-2-carboxylic acid, into, out of or within a cell, or between cells, by means of some agent such as a transporter or pore.
Identifier: GO:0015824
Parent terms: is a neutral amino acid transport; is a L-amino acid transport
Aspect: biological process
Evidence codes: IBA biological aspect of ancestor; IGI genetic interaction

Genes annotated directly (3):
- ProT3 (proline transporter 3): acts upstream of or within, IGI with SGD:S000001747, SGD:S000002369, SGD:S000005875 PMID:15618414 | involved in, IBA
- PROT1 (proline transporter 1): acts upstream of or within, IGI with SGD:S000001747, SGD:S000002369, SGD:S000005875 PMID:8776904 | involved in, IBA
- PROT2 (proline transporter 2): acts upstream of or within, IGI with SGD:S000001747, SGD:S000002369, SGD:S000005875 PMID:8776904 | involved in, IBA
